# negative regulation of phosphatidylcholine catabolic process

Organism: Macaca mulatta
Source: Gene Ontology annotations
Aspect: biological process
Evidence codes: IEA electronic annotation

Any process that decreases the rate, frequency or extent of phosphatidylcholine catabolism. Phosphatidylcholine catabolic processes are the chemical reactions and pathways resulting in the breakdown of phosphatidylcholines, any of a class of glycerophospholipids in which the phosphatidyl group is esterified to the hydroxyl group of choline.

Genes annotated directly (1):
- APOC1 (apolipoprotein C1): involved in, IEA

Identifier: GO:0010900
Parent terms: is a regulation of phosphatidylcholine catabolic process; is a negative regulation of lipid catabolic process; is a negative regulation of phospholipid metabolic process
Regulates: negatively regulates phosphatidylcholine catabolic process
